maple syrup urine disease type IB
Mus musculus, Alliance of Genome Resources disease annotations

A maple syrup urine disease that is characterized by mental and physical retardation, feeding problems, and a maple syrup odor to the urine and that has material basis in homozygous or compound heterozygous mutation in the BCKDHB gene, which encodes a subunit of the branched-chain alpha-keto acid dehydrogenase complex (BCKDC), on chromosome 6q14.

Identifier: DOID:0061206
Synonyms: BCKDHB-related condition; BCKDHB-RELATED DISORDERS; MAPLE SYRUP URINE DISEASE, CLASSIC, TYPE IB; maple syrup urine disease, type 1B; MSUD1B
Parent terms: is a autosomal recessive disease; is a maple syrup urine disease
Evidence codes: IEA electronic annotation; TAS traceable author statement

Associated genes (1):
- Bckdhb (branched chain ketoacid dehydrogenase E1, beta polypeptide): implicated, TAS (Bckdhb<em1(IMPC)J>) PMID:36880392 | implicated via orthology, IEA based on BCKDHB (Hsa)
